Organism: Homo sapiens
Source: Alliance of Genome Resources disease annotations
Evidence codes: IEA electronic annotation

Associated genes (6):
- RNASE3 (ribonuclease A family member 3): marker via orthology, IEA based on Rnase3 (Rno)
- TGFB1 (transforming growth factor beta 1): marker via orthology, IEA based on Tgfb1 (Rno)
- IL17A (interleukin 17A): marker via orthology, IEA based on Il17a (Rno)
- IL13 (interleukin 13): marker via orthology, IEA based on Il13 (Rno)
- TNF (tumor necrosis factor): marker via orthology, IEA based on Tnf (Rno)
- IL4 (interleukin 4): marker via orthology, IEA based on Il4 (Rno)

Disease: adenoid hypertrophy
An upper respiratory tract disease characterized by the unusual growth of the adenoid tonsil; has symptom snoring, has symptom hyponasality, has symptom otitis media with effusion, has symptom mouth breathing.
Identifier: DOID:0060311
Synonyms: adenoidal hypertrophy; enlarged adenoids
Parent terms: is a upper respiratory tract disease
